glomerulus development
Sus scrofa, Gene Ontology annotations

The progression of the glomerulus over time from its initial formation until its mature state. The glomerulus is a capillary tuft which forms a close network with the visceral epithelium (podocytes) and the mesangium to form the filtration barrier and is surrounded by Bowman's capsule in nephrons of the vertebrate kidney. The glomerulus is part of the nephron and is restricted to one body segment.

Identifier: GO:0032835
Synonyms: glomerular development
Parent terms: is a animal gross anatomical part developmental process; part of nephron development
Child terms with annotated genes: glomerular basement membrane development (7); glomerular epithelium development (15); glomerulus vasculature development (11); glomerulus morphogenesis (4); metanephric glomerulus development (8)
Aspect: biological process
Evidence codes: IBA biological aspect of ancestor; IEA electronic annotation; ISS sequence or structural similarity

Genes annotated directly (3):
- TCF21 (transcription factor 21): involved in, ISS
- WT1 (WT1 transcription factor): involved in, IEA; ISS
- MYO1E (myosin IE): involved in, IBA

Genes annotated directly: involved in, IEA (5):
EDNRA, ENPEP, HEYL, PLCE1, PTPRO

Further genes annotated to more specific terms (23):
- AQP1 (aquaporin 1)
- CD24
- CD34 (CD34 molecule)
- COL4A3 (collagen type IV alpha 3 chain)
- COL4A4 (collagen type IV alpha 4 chain)
- EDN1 (endothelin 1)
- FOXC1 (forkhead box C1)
- FOXJ1 (forkhead box J1)
- HES1 (hes family bHLH transcription factor 1)
- JAG1 (jagged canonical Notch ligand 1)
- KLF15 (KLF transcription factor 15)
- LGR4 (leucine rich repeat containing G protein-coupled receptor 4)
- MEF2C (myocyte enhancer factor 2C)
- NOTCH1 (notch receptor 1)
- NPHS1 (NPHS1 adhesion molecule, nephrin)
- NPHS2 (NPHS2 stomatin family member, podocin)
- OSR1 (odd-skipped related transcription factor 1)
- PDGFRA (platelet derived growth factor receptor alpha)
- PDGFRB (platelet derived growth factor receptor beta)
- PECAM1 (platelet and endothelial cell adhesion molecule 1)
- PROM1 (prominin 1)
- SULF1 (sulfatase 1)
- SULF2 (sulfatase 2)
